PMC3296768 F5
Homo sapiens, Enrichr library PFOCR Pathways 2023

Study: PMC3296768
Set type: genes read from a pathway figure of a published paper
Resource: https://pfocr.wikipathways.org/

Genes (9):
ELK1, TES, NRCAM, RARB, NES, SLC10A2, AR, FOS, SKI
